Pathway: homocarnosine biosynthesis
Species: Homo sapiens
Database: HumanCyc, ConsensusPathDB

Genes (1):
- CARNS1 (carnosine synthase 1)
